microRNA set: Spliceosome
Species: Rattus norvegicus
Database: miEAA, KEGG mature

microRNAs (2):
rno-miR-17-5p rno-miR-450a-5p
